Organism: Mus musculus
Source: MSigDB 2026.2.Mm, GO biological process

Members (33):
Anxa2 Atg2a Atg7 Atm Becn1 Chek2 Elapor1 Gabarap Grn Igtp Irgm1 Irgm2 Lrsam1 Mcoln1 Moap1 Pip4k2a Pip4k2b Pip4k2c Ppp3cb Rab3gap1 Rab3gap2 Ralb Sh3glb1 Snx18 Snx30
Snx4 Snx7 Sting1 Trim32 Ulk1 Usp33 Wdr45 Wipi1

Gene list: GOBP_POSITIVE_REGULATION_OF_VACUOLE_ORGANIZATION
positive regulation of vacuole organization
Exact source: GO:0044090
